# Opitz GBBB syndrome

Organism: Mus musculus
Source: Rat Genome Database disease ontology annotations
Evidence codes: IAGP association of genotype and phenotype; ISO sequence orthology

A syndrome that is a congenital midline malformation syndrome that is characterized by hypertelorism, hypospadias, cleft lip/palate, laryngotracheoesophageal abnormalities, imperforate anus, developmental delay, and cardiac defects and that has material basis in mutation in the MID1 gene on chromosome Xp22.

Genes annotated directly (1):
- Mid1 (midline 1): IAGP from MouseDO; ISO from CTD; ISO from OMIM; 1 more

Identifier: DOID:0080697
Synonyms: BBBG1; GBBB1; GBBB syndrome; hypertelorism-hypospadias sydrome; hypertelorism with esophageal abnormalities and hypospadias; hypertelorism with esophageal abnormality and hypospadias
Parent terms: is a X-linked recessive disease; is a hypospadias; is a cleft palate; is a Hypertelorism; is a Telecanthus
